Organism: Homo sapiens
Source: Harmonizome dataset GO Biological Process Annotations
Set type: biological process
Association: gene-biological process associations from curated gene annotations
Measurement: association by literature curation

Genes (9):
- SLC22A3 (solute carrier family 22 member 3)
- PRKN (parkin RBR E3 ubiquitin protein ligase)
- PARK7 (Parkinsonism associated deglycase)
- SNCA (synuclein alpha)
- CHRM5 (cholinergic receptor muscarinic 5)
- SLC6A3 (solute carrier family 6 member 3)
- DRD1 (dopamine receptor D1)
- SLC18A2 (solute carrier family 18 member A2)
- SLC22A1 (solute carrier family 22 member 1)

Gene set: dopamine transport
The directed movement of dopamine into, out of or within a cell, or between cells, by means of some agent such as a transporter or pore. Dopamine is a catecholamine neurotransmitter and a metabolic precursor of noradrenaline and adrenaline. (Gene Ontology, GO_0015872)
Link: http://amigo.geneontology.org/amigo/term/GO:0015872
